Relations of Homo sapiens PDZD2 in MSigDB transcription factor motif sets, through Pathway Commons

PDZD2 has its expression controlled by CBFA2T2; CBFA2T3; CUX1; DBP; EN1; FOXJ2; GATA1; GATA6; MSX1; NFE2L1; NR3C1; ONECUT1; PAX4; RUNX1; STAT4; TCF3; TLX2.